# ANKHD1

Organism: Homo sapiens
Source: Harmonizome dataset Pathway Commons Protein-Protein Interactions
Set type: interacting protein
Association: protein-protein associations from low-throughput or high-throughput protein-protein interaction data
Measurement: association by data aggregation

ankyrin repeat and KH domain containing 1. This gene encodes a protein with multiple ankyrin repeat domains and a single KH-domain. The protein is thought to function as a scaffolding protein, and it may be involved in the regulation of caspases and thereby play an antiapoptotic role in cell survival. Alternative splicing results in multiple transcript variants, one of which generates a fusion transcript (MASK-BP3) with the downstream eIF4E-binding protein 3 (EIF4EBP3) gene, resulting in a protein comprised of the ANKHD1 sequence for the majority of the protein and a different C-terminus due to an alternate reading frame for the EIF4EBP3 segments. [provided by RefSeq, Sep 2010] (NCBI Entrez Gene Database, 54882)

Genes (659):
RPL14, MRTO4, HBG2, TOP1, HBZ, BOLA2, G3BP1, DPY19L3, DHX16, ATP5F1C, CTSD, ABCB10, SLC25A5, IKBKE, PPP2R1A, PSMA5, TCERG1, TM9SF3, UNG, PYCR1, GART, RPS6, IGF2BP2, U2AF2, MEMO1,
ARPC4, SFPQ, DDX18, VCL, VCP, CCT4, CDIPT, CAPRIN1, MSN, RPL10A, RAN, MACROH2A1, PPIA, UBE2O, LONP1, FOXK1, HNRNPDL, ELAVL1, RBM3, RPL10, EIF3E, QKI, EIF4G1, PRMT5, SCHIP1,
RPL17, ITSN2, DECR1, KRT2, FUBP1, PSMC6, H4C6, CCT2, EIF4G2, NUCLEOLIN, RPS5, PHB1, HSPA8, RARS1, CRKL, H1-10, ATXN1, STON2, SNRPD1, CD2AP, HNRNPA3, HNRNPH1, UBL5, KHSRP, CAPNS1,
H2BC13, TXN, NEDD4L, FLNA, MAPK1, HSPA1B, PNP, YIPF5, PRDX2, AGFG1, KDM1B, WDR36, HMGB1, PSMD9, H3-4, RFC4, CUL4A, ATAD3A, RPL19, FARSB, XRCC6, GAPDH, PSMA1, SIRT7, PSMD11,
RPS16, MTCH2, FKBP4, PSMD12, DRG1, ACBD5, TMCO1, CCT8, IPO5, HNRNPU, RPL28, SKP1, HMGB2, SNRPF, CTSH, HADHA, ERLIN1, DAZAP1, NAA15, SNRPA1, HM13, ALYREF, NAT10, DYNC1LI1, EFTUD2,
SNRPD2, NPM1, ANP32B, NDUFA2, ASXL2, PICALM, NUP93, KRT9, PFDN2, UCK2, PI4KA, ANKRD17, SCAP, IGHG1, TLN1, PCBP2, GEMIN6, PPP6R1, AP2M1, HMGA1, HIP1R, MBOAT7, RELA, TRAP1, TULP3,
ATP5ME, PRDX3, ANKRD13A, RPL31, GOLT1B, ARF5, CHMP2A, AKR7A2, RPL22, EIF4E, TARS1, EEF2, UNC93B1, ARL2, HSPA9, TIAL1, RPL12, DDX1, HNRNPF, PHGDH, PPP1CB, RBM4, EBNA1BP2, CAND1, LDHA,
RPS11, AIMP2, RAVER1, REL, CACYBP, SLIRP, ALDH18A1, PRRC2C, TAGLN2, HNRNPA2B1, LDHB, RAC2, MRPL43, UTP18, PDCD10, IPO4, RPA1, UBE2M, GOLGA7, PPID, DYNC1H1, PSMD13, SDHB, ANKRD28, APOE,
SEPTIN7, COPS2, CSNK2B, ABCC1, ILF3, MCM2, RPL27A, MYL4, ANAPC7, DDA1, DDX3X, TCP1, IQGAP1, RPL11, EIF4A1, HIP1, SCRIB, RPL30, MYZAP, VASP, LARP1, SNRNP70, HNRNPD, ADARB2, RPS14,
MDN1, NFKB2, ESYT1, NAPA, LRPPRC, PRPF3, ANXA2, SEC24C, SMARCA4, CNOT1, PCMT1, EIF3D, EIF2S1, ANXA1, SDHA, DCAF8, NUDT21, CHUK, MYO18A, EIF3B, CCT3, ABCD3, ZNF346, DDX42, IGF2R,
MCM6, YWHAG, CLPTM1, RPL35, CCT7, NSUN2, ACTR2, SDCBP, PDCD6IP, HCFC1, PPM1G, RPL32, SAR1B, SF1, RPS25, PDCD6, EEF1E1, HBA2, MAP4, MCM4, GNAI3, SEC31A, ACTR3, DYNC1I2, SRI,
GEMIN7, UBC, YWHAE, EEF1D, PTPN11, RBBP7, KRT6A, RPS15A, TPR, HP1BP3, ALDOA, GANAB, ESD, CLTA, RPS20, DDOST, PHF5A, PPP1CA, HSPA5, NOP56, TUBB, LPGAT1, CNBP, TYMS, PMVK,
ZYX, GSTP1, MATR3, EIF3L, STOM, HNRNPR, CAD, ACP1, VTA1, AP2S1, TUFM, PARP1, TBC1D15, PRKDC, ARCN1, RPS27, PRDX6, GCN1, GOLPH3, PPP1CC, CCT5, EIF3K, SRP9, RPL6, KRT16,
PSME3, RPL5, H1-5, CDK1, DDX21, FOXK2, TNPO1, RPS18, MCM3, PABPC1, EIF3A, RACK1, HNF4A, DCAF11, YES1, SND1, MAPRE1, CCAR1, DNM2, TIA1, TOP2A, TM9SF2, UPF1, KIF2C, VCAM1,
ACSM3, PLEC, STMN1, GP1BB, NQO1, ADAMTSL4, EIF4A3, SRM, SNU13, ATP5F1B, FBL, MARS1, ITGB1, PRDX1, PFKP, DIMT1, SF3B3, LYPLA2, CAPZB, PES1, ACO2, DHX30, RANBP1, LYPLA1, CFL1,
RPLP0, PFKL, RPS13, TMEM11, SRSF1, HNRNPC, ETF1, SCAMP3, RPS2, NAA38, MCM5, GNB1L, FUS, SRSF6, CLIC1, PRMT1, HSD17B10, TFAM, PTPN23, SNX3, INPPL1, SNRNP200, TTLL12, CSNK1A1, PUM1,
SYNCRIP, HNRNPA0, HEATR1, SYK, IARS1, RAB10, DDX5, MRPS23, YBX1, XPO5, HK2, S100A8, HAT1, TFRC, COASY, DHX15, RAB35, FERMT3, DPY19L1, PRPF8, PSMA6, GSTK1, GEMIN2, PAFAH1B3, PSMC5,
DBN1, RPL38, EMD, RPL13, LARS1, VARS1, SPNS1, FASN, SRSF9, LSM3, MIF, NUP214, RSL1D1, DCAF1, FLNC, SURF4, GLRX3, TUBB4B, SPTBN1, PABPC4, COPS5, CHCHD3, GTF2B, RBM14, HNRNPK,
NDUFS1, HBG1, IGF2BP1, IST1, COPS6, DARS1, RPL15, RPL26, AK2, CHMP4B, QARS, HNRNPM, BUB3, SMARCA5, PSMB1, DNAJC7, PSMA7, APRT, NUP205, KPNA2, COPS3, RPS21, COPS8, NUP155, LMNA,
ATXN2L, HNRNPH3, PGAM5, EPRS1, RPS26, ENO1, RCC2, UBAP2L, DDB1, PIK3R2, IMMT, TUBB6, PCBP1, RPS23, PIGN, HNRNPAB, SEC61B, CLTC, AP2B1, TTC9C, PPIL1, HSP90AA1, RPN1, CEP170, ATP5PO,
RPSA, GRB2, PPP6C, RPS28, VIM, PCM1, NTPCR, MOGS, AHCYL2, HSPD1, COPS4, OGT, ACAT1, RPS3A, IPO7, VPS35, PIN1, YTHDF2, RPL36, RPL7A, STIP1, YWHAZ, FASTKD5, PKM, MCM7,
NDUFS3, MACF1, NDUFS8, KRT10, PSMA3, COMT, FLNB, TRIM28, CBX1, ACTC1, NACA, DNMT1, ASNS, ITGA4, KRT1, DISC1, RPL8, PPIH, GALK1, TMPO, RPL18A, RPL23, LRRC59, RPS19, NONO,
RPL23A, FBXW11, HSPB1, CSE1L, CHD4, COPA, HNRNPA1, MACROD1, BAP1, MTREX, RAP1B, FARSA, SART3, CAPZA1, HNRNPL, BYSL, MDH2, IRAK1, SSRP1, NFKBIE, YARS1, RPL4, ASXL1, LGALS1, RBMX,
RPS8, PPA1, HSPE1, TMEM160, SLC2A1, RPS10, PHB2, NUDC, GEMIN4, DDX20, EPS15L1, RPL18, CPSF7, PFN1, FSCN1, PTGES3, CCT6A, EIF4H, CCDC47, KRT8, DIAPH1, YIPF3, STT3A, EIF3I, NUP210,
ATXN1L, PTBP1, KRT18, NPC1, TOMM34, PSMD2, YWHAB, RPS3, VDAC1, CIRBP, ITGA5, EDC4, MTHFD1, PSMB6, SMN2, DDX39B, CAPN1, RPS4X, CBL, FUBP3, EEF1B2, ABCE1, SEL1L, CBX3, TARDBP,
AGPS, RALY, RAB5C, GPS1, EIF3C, MBNL1, PDHA1, KRT19, VDAC2, STAT5B, PSMB2, STT3B, RPS9, DDX17, CLPTM1L, KIDINS220, H1-4, BLVRB, HSP90AB1, LMNB1, PSMA4, PPT1, SRP14, KPNB1, S100A7,
XRCC5, MYBBP1A, PPP6R2, RPL7, CUL1, MRPL19, VAMP8, HBE1, MYH10

Link: http://www.ncbi.nlm.nih.gov/gene/54882
